Organism: Homo sapiens
Source: Harmonizome dataset GeneRIF Biological Term Annotations
Set type: biological term
Association: gene-biological term associations from literature-supported statements describing functions of genes
Measurement: association by literature curation

Genes (55):
- APOC2 (apolipoprotein C2)
- NUCB1 (nucleobindin 1)
- SPARC (secreted protein acidic and cysteine rich)
- TTR (transthyretin)
- TNXB (tenascin XB)
- BCHE (butyrylcholinesterase)
- SOD1 (superoxide dismutase 1)
- APP (amyloid beta precursor protein)
- COL1A2 (collagen type I alpha 2 chain)
- MAPT (microtubule associated protein tau)
- PMEL (premelanosome protein)
- SDC2 (syndecan 2)
- DCN (decorin)
- MBP (myelin basic protein)
- MMP1 (matrix metallopeptidase 1)
- HSPA1A (heat shock protein family A (Hsp70) member 1A)
- LYZ (lysozyme)
- ACP3 (acid phosphatase 3)
- CSTB (cystatin B)
- DFFB (DNA fragmentation factor subunit beta)
- IAPP (islet amyloid polypeptide)
- APCS (amyloid P component, serum)
- PARK7 (Parkinsonism associated deglycase)
- PABPN1 (poly(A) binding protein nuclear 1)
- CRYGD (crystallin gamma D)
- CRYAB (crystallin alpha B)
- PRNP (prion protein (Kanno blood group))
- CLU (clusterin)
- SERPINF1 (serpin family F member 1)
- TARDBP (TAR DNA binding protein)
- SHH (sonic hedgehog signaling molecule)
- TGM2 (transglutaminase 2)
- TNC (tenascin C)
- CALCA (calcitonin related polypeptide alpha)
- A2M (alpha-2-macroglobulin)
- SPARCL1 (SPARC like 1)
- CCN1 (cellular communication network factor 1)
- CST3 (cystatin C)
- B2M (beta-2-microglobulin)
- ALB (albumin)
- SNCA (synuclein alpha)
- VWF (von Willebrand factor)
- SDC4 (syndecan 4)
- FN1 (fibronectin 1)
- SFTPC (surfactant protein C)
- PAH (phenylalanine hydroxylase)
- COL25A1 (collagen type XXV alpha 1 chain)
- TIMP1 (TIMP metallopeptidase inhibitor 1)
- PCOLCE (procollagen C-endopeptidase enhancer)
- SEMG1 (semenogelin 1)
- APOA1 (apolipoprotein A1)
- ELN (elastin)
- VTN (vitronectin)
- FKBP1A (FKBP prolyl isomerase 1A)
- SERPINA3 (serpin family A member 3)

Gene list: fibril
Extracellular matrix material consisting of polysaccharides and protein. (Gene Ontology, GO_0043205)
